Relations of Homo sapiens AGPAT1 in MSigDB transcription factor motif sets, through Pathway Commons

AGPAT1 has its expression controlled by ATF2; CREB1; E4F1; ELF1; ELF2; ETS1; ETS2; ETV7; HIF1A; HNF4A; HSF1; JUN; LEF1; MAZ; NF1; PITX2; RELA; SP1; YY1.